# urinary system disease

Organism: Homo sapiens
Source: Harmonizome dataset GWASdb SNP-Disease Associations
Set type: disease
Association: gene-disease associations by manual GWAS curation
Measurement: genetic association by data aggregation from genome-wide association and other genetic association studies

A disease of anatomical entity that is located_in kidney, ureter, bladder and urethra. (Human Disease Ontology, DOID_18)

Genes (2525):
AGXT2, HLA-DQA1, SLC2A9, NRXN2, CFAP251, TNFRSF13B, SHROOM3, GCKR, CPS1, BCAS3, PKD2, SLC7A9, PLA2R1, SLC34A1, WDR72, HMGA2, ALMS1P1, CEP89, CDKAL1, HLA-C, NPRL3, NAT8, DNAJC16, ABO, ATXN2,
ADCY5, SLC6A20, LCN12, PIP5K1B, LUC7L, RGS14, HPN, SLC14A2, UBE2Q2, PRKAG2, CDC123, ELMO1, DAB2, GRIP1, FRMD4A, SMYD3, PSMD9, TRIM31, HPD, MIR22HG, ABCA1, C8G, BCL7A, TFDP2, PRRC2A,
CDK12, FBXW5, MECOM, HORMAD2, AFG2B, PDE4D, WDR37, DNAJC21, LIMK2, NAT2, PHACTR1, ALMS1, APOL1, KIRREL3, DOK6, GPC5, ACOXL, PSMB8, GBA1LP, HLA-DRB1, RAI14, ENOX1, PDE3A, GRIK2, SGK1,
TMPRSS6, CLDN14, CDH13, PDZRN3, SLC22A2, KAZN, DTWD2, MPP1, CUBN, NUBP2, MTMR3, FBXL20, CHN2, GRID2, CARMIL1, CALM2, PCSK2, LARGE1, CDH2, COL4A3, DACH1, FGF12, PCDH9, KCNN2, FOXO3,
ABCA4, UNC5C, NRG1, ZBTB20, CCSER1, MAP3K15, LCORL, NTM, SORBS1, ZMIZ1, GALNT2, NOS1AP, GABRB1, EHMT2, SFI1, BBS9, ENTREP2, ANK2, NELL1, RBFOX1, TNFSF13, LCNL1, CNTN1, PDILT, ABCC4,
DPP10, TDRD12, NUDT19, LOC100294145, OPCML, NTNG2, TENM4, DNAH11, SLC31A1, WDR20, NRXN1, MYO5B, MTUS1, CTNND2, SH3BP4, GNG4, FMN2, RNF17, CABP5, SHANK2, MACROD2, TBC1D22A, CFH, TBX2, ALDH2,
PAX8, WWOX, ATP8A2, NEGR1, TNRC6B, CACNA1C, TAFA2, MPDU1, UMOD, MROH2A, SYT1, KCNMA1, MYH9, IL1RAPL1, SORCS2, PTGDS, NR5A2, COL11A2, PTPRM, ESRRG, SETD1B, PREX2, ANKRD6, TTC23L, HECW1,
NRXN3, ADAMTS12, GRIA4, CDH8, ACOX3, LRP2, SH3GL2, VWF, SEMA3A, SLC6A13, HCG26, MAGI2, RRBP1, KIAA1549L, CTIF, RBFOX3, LOC63930, GPANK1, LRP1B, SPOCK3, SV2C, ABCA2, SDK1, MAPRE2, PIP4K2A,
HECTD4, PKD1L2, SLC36A1, CA10, DNAH5, CSGALNACT1, AGBL1, ACSS3, EYA1, TLE3, RGS6, UNC13C, SACM1L, ALPK1, UNCX, CD99L2, ADRB1, MAP3K5, FAM107B, THBS4, DGKH, LARS2, PRKCA, SYNPO, RPS11,
PTPRE, CSMD1, DSCAM, ITGA1, HLA-B, GNAS, PTN, COL4A1, AFF3, ELL2, COL5A1, MAGI2-AS3, HLA-DPB1, ZNF98, GRM1, CDH6, SLC12A5, SLC36A2, WHR1, FRMD5, RNF185, CHD9, LINC02908, SH2B3, NPDC1,
CDC42BPB, RNF2, TMEM196, ADGRV1, ZNF516, FADS1, INO80, EGFLAM, ENTPD2, OSBPL1A, SLC47A1, COL26A1, MIR99AHG, TOX, LHCGR, SNX2, AXIN1, GRIN2A, GRIA3, TACC2, SLC13A3, PSMC3, SLC8A1, GDNF, PTPRT,
CACNB4, SCP2D1-AS1, CAMK4, LOC400655, DMGDH, AKAP13, PHF20L1, SOX5, CDH11, FLI1, LRRC69, SLC26A5, GFER, CACNG3, EPB41L2, GPC6, SEL1L3, HS6ST3, VGLL4, SUGCT, CLASRP, MED23, FARS2, SARDH, GLDC,
MLIP, TMEM108, CAPN13, BHMT, TFAP2B, NXPH1, ERBB4, SVIL, BRIX1, ACSM1, RIN3, SLC4A8, FOXN3, ELAPOR2, SGIP1, OTUD6B, CNTN6, CAMKMT, RAB3IP, ARHGAP12, BCL11A, OLFM3, ITPR3, ZFAS1, CERS3,
ABCA13, IGF1R, SPIRE2, EPCIP-AS1, DAOA-AS1, SNX24, PTPN14, FER1L6, KCNIP4, MROH7, CES5AP1, ZNF385B, CADPS, NIPAL4, SCARB1, AARS1, LRRK1, ARMH4, PRKG1, SFXN1, BHMT2, PASK, BASP1-AS1, PEPD, BMP3,
CACNB2, MYOF, SH3GL3, RASSF8, RAB1A, NACA, SRGAP3, XYLT1, ARID5B, SPARCL1, SLC38A12, LRMDA, OR9Q1, PEX3, HSDL2, MKI67, FMN1, ADTRP, AMPH, SI, PTK2B, CCHCR1, IL1R1, SNX30, PTPRS,
BCL2L15, CHRNA3, PBX1, NFIX, DENND1A, MBD5, FANCA, TARP, SYNE1, ADAMTSL1, MEGF11, PRUNE2, SOX13, PLXDC2, ADAM32, CD8B, TNIK, HS6ST2, NSUN2, SLC4A10, SASH1, AFG2A, SALL2, IL12B, NTRK3,
NFIA, UBE2G1, FBXL17, CEP112, DMD, DNAH7, CTBP2, ASCC3, ACACA, C1orf94, WDR70, DTHD1, SYNPR, LRRTM4, UBLCP1, SPATS2, SCN2B, AGO2, MVD, AUTS2, CMIP, CRHR1, REV3L, HIP1, ANKS6,
TRMT9B, LDB2, LOC728755, PIWIL4, LINC01194, CDYL2, RYR3, TNFRSF11A, CRISPLD2, PRLR, FRMD3, FAM170A, PPHLN1, PRIM1, STX3, RIPOR2, LIPC, THEM5, CAPN3, DOCK2, THSD4, PTGES3, GMDS, RFPL2, CCDC172,
GALNT5, SEZ6L, COBLL1, SP140L, CDC42EP4, CHSY1, KLF7, GPATCH2L, FOXO1, SLC19A2, YLPM1, CRMP1, TANC1, PTPRG, SLC9A9, MINDY4, SLIT3, DCC, RELN, MTUS2, CERK, EDF1, SMIM23, PGM5P2, ZNF75A,
ATXN1, RIMBP2, DOP1B, SEC23IP, NTRK2, LAMA1, KDM4B, LINC00540, RHBDD1, SPIRE1, FRMPD2, SGCG, KSR2, STK17B, IL36B, SCN10A, RAB31, RIC1, DCLK1, GANC, LDLRAD4, INTS7, CDK14, B3GLCT, PPARD,
DIPK2B, DSCAML1, TTC7B, RAB3C, NDC80, ABLIM2, C8orf34, RNF125, SNED1, NEDD9, SV2B, DLG2, SLC44A5, GBF1, ERN1, NHSL1, RBM47, TRAPPC3L, SUCLG2, NKAIN2, AGAP1, ZNF331, PRDM5, TSHZ2, THRSP,
ARSD, TNFSF12, GRIA1, TNC, ARHGAP31, RAI2, WIPI2, WSCD1, PRKN, ST3GAL1, LINGO2, CNBD1, AJAP1, SDC2, BICC1, OSBP, SP140, PRKCH, HCFC2, FANCM, PATL1, ARHGAP25, SLC3A1, RNF43, PKNOX2,
HAPLN3, TBC1D9, SERPINA1, CWC27, TMEM132D, AGBL4, RASGRF2, SMCO2, UTRN, DTNA, CCDC144NL, DTL, SPAG16, PLEKHA6, TSPAN7, SHISA9, CEACAM16, RELCH, SLC10A2, KHDRBS2, OLFM1, MEF2A, COLEC12, YTHDC2, CPNE4,
OXR1, SLC7A11, GCNT2, PCSK6, XRCC5, HFE, SEL1L2, DOCK1, LINC01630, EVC2, SMG9, ADH4, BFSP1, MSI2, TRPC4, EYS, PVT1, RNF10, GAS2, ADGRG2, ABAT, ASTN2, ZYG11B, KCNH5, SLIT2,
MTAP, KCNIP1, CSMD3, CNTNAP2, SLC5A4, HLCS, ADSS2, SLC6A17, PER2, NDUFC2-KCTD14, SLC30A5, TMEM120B, PLPPR1, ZBTB10, THSD7A, KRT83, SLC5A5, ANKFN1, CAMTA1, RIMS2, PRIMA1, ADAMTS18, ANKH, UBASH3B, NRAP,
NF2, LOC440704, SNX29, ARHGAP8, MNAT1, PPM1H, CNTN3, KIFAP3, B3GAT2, THRB, SNCAIP, GRB10, SULF2, HS3ST4, WDFY4, TSPEAR, LINC00536, DOK5, MAP3K14, KIF3A, CWH43, NPAS3, NRG3, CAMK1D, GPR158,
WSCD2, SLC25A12, ABR, ZBTB7C, ATP10A, NAA25, GPBP1, CUX2, FLVCR1, EDIL3, TXNDC11, CACNA1E, FIG4, DYM, ANO1, DAOA, MDGA2, DNAH17, TRAF2, SPON1, AIG1, PPIL3, WDR93, HSPA4L, JAK3,
TG, MAPT, CTNNA2, TTBK1, VPS39, LIMD1, ERC2, SCN5A, SPSB1, TRIM38, OR51E2, TPTE2P1, SCN9A, PTPN21, LOC644838, RAD1, USH2A, MRGPRX2, RYR2, LOC100506393, ADAMTS9, PTPRD, TLE1, KIAA1958, RASA2,
SERPINA6, PIP4P2, CENPM, MON2, TIAM1, STAT3, CARS1, MIRLET7BHG, ZNF532, LOC100506207, CR2, ZFAT, VPS8, CSMD2, TIAM2, GPR37, ADAM23, GAREM1, POC1B, ABCB5, MAPKAPK5, RASGRP3, BUD13, RAP1A, LOC100287944,
TRIO, ATAD2B, MOV10L1, CNTN4, FAM135B, POF1B, UBE2D1, CHRM5, CACUL1, PKN1, CABLES1, LYRM4, NAMPT, HAL, ADD2, B4GALNT3, CDC14A, TENM2, PACS1, HTR5A, DLEC1, NLGN1, SKI, SYNE2, LRRC4B,
UNC79, HMBOX1, MTHFS, ADAMTS20, ZNF177, SPATA17, NFATC2, APOLTP, GADL1, LOC100507195, VAT1L, KCNQ1, ROS1, ALDH1B1, KLHL1, TNR, HDAC4, ACAD11, HUNK, PFDN4, ANKRD16, MUSK, COL4A2, PALLD, TRPC7,
TTC21A, ITGB5, LRIG1, TGM2, TGM5, PSMF1, SAXO6, SLC46A2, LINC00305, PPP2R5C, PLEKHA5, BCO2, CAPSL, LRRC4C, OR3A3, KCNH1, BFSP2, MCC, PDZRN4, PRKD3, RBFA, MPZL1, LINC00473, TJP2, MBTPS1,
STEAP1B, PDZD2, IRAK3, RPTOR, MAPRE1, BDKRB2, SPATS2L, SLN, AFF2, CD44, ZNF638, LOC100506457, SGCZ, ADAM12, SIAH3, PARD3, PCP4, CPM, CREB5, CHD1, NALCN, RGS7, GFRAL, LRP1, KCNK9,
MCTP2, SETD7, TRPC6, PRELP, PDE9A, IDO2, SATB2, ITGB2, LMCD1, JAM2, SLC39A12, SIGLEC1, CYYR1, PPM1L, AAA1, KCTD16, FAT3, PTH2R, GNG2, MIR31HG, FHIT, CLRN1-AS1, SS18L1, CAP2, RCSD1,
PTPRR, ZDHHC14, SLC12A1, NTMT1, SLX4IP, ARFGEF3, AGPAT4, PADI1, PTPRK, DAP, SP110, AK5, SLA, USP15, CFAP299, CHL1, ALK, DNAJC6, HAP1, CCDC40, P2RX6, INPP4B, KCNJ15, WDR53, RXRG,
PTCD3, TLK1, ZNF189, KCNB2, FAM234A, SLC9A7, LOC100506860, FSD1L, VAV2, COL28A1, ACAD10, DNAH9, DZIP1, CBL, CRIM1, ARSJ, NFAM1, CPED1, PROX1-AS1, UNC5B, PCSK5, CLMP, ZNF415, RTN1, TMEM135,
SCFD2, TMEM132B, ME3, ABCA10, KIF15, ADAMTS2, DDX60L, IGSF21, SLC2A4, ITGA11, ZNF841, SORCS3, NAALADL2, SHISA6, WDR27, PRKX, ANK1, OXTR, TTC39C, PRKCQ, TBC1D2, TRPC5, CADM1, PARVA, PCNX2,
NAV3, TRPM4, LGALSL, USP13, PKP2, TVP23C-CDRT4, FAM171A1, TMEM117, PKIB, BANK1, FSTL4, HECW2, MTCL1, MCOLN3, FGD4, SCHIP1, SLC35F1, DMRT1, TRIM55, HSD17B6, TLL2, CTNNA3, RNF220, NCKAP5, LPP,
KCNU1, INTS9, SLC39A10, TNS3, NINJ1, VEPH1, PRICKLE1, SH3TC1, NOC3L, CACHD1, RAB40C, LOC440600, TANGO6, CEP68, MSH3, MAGI1, LPCAT3, SORBS2, MYLK4, TF, TBC1D12, AP3S2, NOL4, LOC643339, TRPS1,
LOC100422737, RABEP1, PARL, OSTF1, PLXNA4, BICD1, PART1, ETV6, RFTN1, LOC400958, PXDNL, HIVEP3, CHST12, NSL1, APCDD1L, NAA15, BEND3, CHST7, EPHA6, ST8SIA1, PPP1R14C, CAMK2A, YAF2, GALNT10, ST8SIA6,
TMEM132C, LACTB2, UNC80, NRP2, EBF1, TPH2, GRIN2B, SLC2A13, OSBPL3, PITPNM3, NAA60, SYT9, ARHGAP20, SIPA1L3, EXOC6B, TAFA5, SDK2, MVK, PLCB4, LINC02389, SCML4, NEURL1B, KLHL23, WWC1, SEPTIN14,
PDE1C, LAMA5, MAGI3, HACE1, PTPN22, FILIP1, KCNJ1, GFRA1, PCLO, DLGAP2, SERPINB6, RABGAP1, NMNAT3, WT1, PTH1R, STIM2, CDH12, JAKMIP2, UBE3B, LOC388882, CBY2, PI15, PRELID3B, TMPRSS2, MAPK8,
GNA14, KRT8, KCNH7, PTPN5, STEAP2, SLC39A11, WASF3, ZNF462, ZNF852, MUC5B, ANKS1B, RSBN1, PLEKHA7, HSH2D, UXS1, ANO4, ATRN, ROR1, NAV2, DNAH6, ZNF407, FOCAD, RGL1, ARHGEF7, ANGPT4,
MOB3B, STPG4, L3MBTL4, ABLIM1, AHI1, HERC1, HERC6, RIC8B, DLG5, EXOC6, ITIH5, STX8, ATE1, ECT2L, SETDB2, CCDC88C, PKHD1, NGEF, KIF6, ZNF8, SLC24A4, FTO, ABCC5, PNPLA1, GRAMD1A,
SPATS1, DOCK11, ABCC1, DTNB, TGFBR3, AHRR, GRM7, FMNL2, COL6A6, PHF10, AFAP1L2, APLF, CDH4, OSTM1-AS1, PREPL, DHX37, COBL, DSTN, CCDC170, LAMB4, CDH23, PIR, KIAA1217, CYP19A1, CPAP,
ANKRD44, CENPP, LIN28B, ATP5F1C, SETBP1, CDHR1, FATE1, PLCG2, TAFA1, COL25A1, PRKAA2, ARSB, FBXO8, LASP1, ADPRH, GRID1, WNT6, ZNF496, INSC, SLAMF6, SLC12A8, ELOVL6, SCUBE1, KANK1, BMP2K,
CD84, CNTNAP5, MED13L, PPP2R2C, PRR5L, APBB2, SLFN5, BRAP, TNS1, RUNX1, HS6ST1, CHMP1A, MYO3B, AK3, TOGARAM2, LNP1, ARHGAP17, DTD1, ITGA9, EEPD1, PDGFC, LOC100288974, WFDC8, ADAMTS19, LOC388942,
ZNF155, C1orf21, ADAMTSL3, OPRD1, DPY19L1P1, BTN3A1, NDRG1, PRKCE, KDM4C, LOC100128714, RPSAP52, PLCE1, LOC284395, BARX2, MALRD1, NRP1, TRAPPC9, FAAH2, ECM2, PSD3, LOC285692, OTX2-AS1, TBXAS1, CLNK, COTL1,
RNF144A, KCNT2, DELEC1, MCTP1, NLRP5, TSHR, PPP4R4, NR3C2, GUCY1A2, PHGR1, IL18, HTR4, PIF1, NMNAT1, OGN, COL23A1, SYN3, SPTLC1, ARHGEF28, MAP2K4, PGAP3, NME7, MIR100HG, CHCHD3, KCNN4,
RIMS1, EFCAB8, TET1, CDK15, AP2S1, LOC100132735, SLC1A4, CRACD, COL6A5, RPS6KA2, LRCH1, TRPA1, MGAT5, TASL, SDR16C6P, ROBO2, EIF2AK3, RPS3, SLC1A2, NEDD4L, SYT6, DAGLA, EPHB1, SNTG2, MTHFD1L,
MN1, LGMN, HS3ST1, CORO2B, TRPC2, CCN4, KHDRBS3, NUDT8, KCTD14, LHFPL2, HDAC9, RPA1, MB21D2, LRPPRC, C1orf198, AGL, SLC22A25, RGMA, SUPT4H1, UBE3C, XPR1, POU5F1, MAGEB1, PTPN11, PLCL2,
VIPR2, LVRN, NOL8, MYO3A, FRMD6, MSRB3, TRPC3, TRIM62, RAB27B, CNKSR3, VPS9D1, PAFAH1B1, FGF14, MBD1, KCTD10, RGS13, SKAP2, NR2E1, IGHMBP2, COL22A1, APOL2, GABRG3, ZNF395, EYA4, SRPRB,
WWTR1, RBM4, MRE11, BSND, DYRK1A, LHFPL6, ATP6V1H, CDA, IRF6, GREB1, SLC9A8, DERA, CRACR2A, ASIC2, IL38, PTCHD1-AS, KCNQ3, OPRM1, NFKB1, MGRN1, ITGAE, ART1, MTM1, ADGRL4, RAPGEF1,
AGMO, AOAH, NRCAM, LRRK2, VHL, AVL9, LOC643542, APP, PLSCR1, TMCC3, FOXP1, MORC1, TBPL2, TM9SF4, FAM120B, SYNRG, ALKAL1, KCNK10, NLRP3, DIRC3, STAG1, TRAF1, DEAF1, UBASH3A, IL18R1,
CLLU1, SNTG1, IKZF2, PLEKHM3, ANKRD11, KCNE1, MROH2B, ARSL, SEC13, MYOM2, ZNF711, MANSC4, CLSTN2, ELSPBP1, IQCH, NIBAN1, GABBR2, KIAA1671, TIPARP, RNF150, ARHGDIB, SHC3, MICAL3, CPNE5, GPR160,
VIT, HMCN2, GAS7, SSBP3, IRAG1-AS1, ITPR1, STON1-GTF2A1L, METAP1, TSPAN9, GC, UBE4B, ST6GALNAC3, SND1, CDC6, B3GAT1, DENND2B, GPATCH2, ADAM19, TAPT1, ANTXR2, IMMP2L, SEC14L1, SPATA45, PEBP4, ABL1,
MXI1, BMAL1, PLXNC1, ZNF365, PLA2G4C, PLA2G4E, DNAI4, CYP4F29P, AK9, TPK1, AP1S3, GXYLT2, COL5A3, GALNT18, CLPTM1L, CASR, ADAM22, FAF1, KCNK13, TCF19, TFCP2, DGKB, EXOC4, CFAP54, RPGR,
INSIG1, MAD1L1, TTLL8, ACP7, HP1BP3, KTN1, RAET1K, MARCHF1, CNTNAP4, ADGRG4, PPFIA1, PPP1R9A, ARHGEF3, SPOCK1, RBM18, ADCYAP1R1, NR1H3, ABCC9, RIT2, PIGU, AKAP6, ANGPT1, CSDE1, FYB2, PRR19,
PTPRN2, RECQL5, PTS, SAMD12, RBMS3, XXYLT1, AMOT, THBS2, ANO2, TNFRSF11B, PHACTR3, GSDMB, GGA1, LOC100288798, ADCY8, RAB27A, LSAMP, PPA2, IPMK, HOXA3, VAV3, CRADD, SOFU1, CHSY3, MUC16,
DAB1, FAM163A, GUCY2GP, LOC100287015, TIPRL, ZP3, ZNF674, RAP1GAP2, APOL3, CASC15, FAM161A, CCDC191, SYNDIG1, BMP1, GLIS3, HAS2, DCTD, DOCK4, PDE7B, RAP2A, OSBPL6, TNK1, UMPS, SEMA6D, COLEC10,
RBM11, RAD23B, SRL, DNAJC5, C4orf17, TNFRSF1B, ZNF577, ADGRG1, RPH3AL, PLCB1, STARD3, FOXK2, CNTN5, CDKL1, RAB30, RSU1, GPR39, GRAMD4, GPX2, FAM13C, KRABD4, ART3, SOS1, SDCCAG8, DOCK8,
DCP2, MAOB, DIPK1C, PHLPP1, ADARB1, ANP32B, GPRIN2, NREP, POU1F1, LINC00507, RFX8, APBA2, ATXN10, SHLD1, TRPM6, REEP1, FRMPD4, PPP1R3B, ANPEP, ZNF484, EIF2S3, THEMIS, NCEH1, MYO1D, ZFYVE28,
PHYKPL, NCKAP1L, LOC100128993, SLC15A1, TCF7L1, PLEKHG1, MEP1A, PCDHA9, FIGN, SLC25A18, TMCO1, PLEKHA4, MTMR9LP, LOC441601, PCCB, PICALM, CEP83, SEMA4D, CADM2, FAM13A, SSR3, RALBP1, MIPEPP3, PACRG, INPP4A,
ANKS1A, SLC35F3, FLJ46010, MAGEL2, RAPGEF2, DAPL1, CPXM2, DOCK5, ADARB2, TSBP1, ENTPD3, GABRR2, CD59, RARB, ARHGAP42, ADGRA3, ZNRF3, PHKB, RFX4, ARHGAP23, ARHGAP26, CCDC3, C3orf70, SLC8A3, RHOJ,
NR4A1, LOC100507053, LY86-AS1, CLCN4, MYSM1, URB2, LATS2, GLRA3, SH3RF2, SENP1, LOC100505920, FBXO7, EML6, RPL13A, DPYD, KCNJ6, CALN1, RPL32P3, MARCHF4, CDH5, RNF212, HRH1, EIF2AK4, P2RY2, PTPRJ,
ERI3, SH3PXD2A, OLA1, COL6A3, STXBP6, MSRB2, MTSS1, PTCHD1, DENND3, KCNQ5, EIF4E, NFIB, EPS15L1, ST7, PCNT, SAMD4A, LHPP, EFCAB12, ZFHX3, MOK, OTOP1, ZNF277, MAML2, BMPER, NIT1,
LOC100132891, ZNF627, NMT2, DNAJC13, CACNA2D1, LHFPL3, STK10, HS3ST3A1, KRT16, B4GALT3, DISC1, LRRFIP1, SIL1, WT1-AS, NUF2, TMX4, GALNT14, KIRREL1, CASK, SPINT2, SGCB, EXOC7, ZNF263, FBXL13, ZFAND3,
PDE3B, SEMA5A, ESRRB, TRAFD1, FOXR1, TEC, ACVR1C, LINC03122, BTK, MYT1L, RTKN2, HELLS, EIF2D, ZBTB11, RAB15, SLC19A4P, ADGRB3, HSF2BP, DLC1, FRY, IQGAP2, TBC1D1, JADE3, CAMK2D, NID2,
TP63, CDH17, IGF2, EGFEM1P, RABGGTB, ZNF217, RTN4RL1, LOC100505478, EVC, ARGFX, WNT5B, CPLANE1, ERCC6L2-AS1, MMRN2, IDNK, TSNARE1, BMP4, KRT73, MAGED1, LOC100287651, ARSG, FABP3, CACNA1D, FOXI1, KCNB1,
NEK1, LOC642366, EDA, ATG2B, GUCA1C, ERBB2, PKNOX1, DPF3, PTEN, SLC25A17, NUBPL, RERE, TFEC, DMXL1, UIMC1, FAH, ANKRD28, CCDC102B, BEST1, TXNRD2, ZBTB21, CFAP300, DNAI3, ANO6, SLC1A1,
PANK1, KIF13B, SERPINB8, GRAMD1B, PTGES, CPEB4, KDM1B, UNC5D, LEUTX, COL9A1, SAMD3, C2orf42, ZNF83, DRD2, PFKM, CEP15, DGCR5, TBC1D15, HHAT, ROR2, LOC100507002, DHRS7C, KIF26B, ARRB1, GPAT4,
GPR176, PRCC, TSHZ1, MYO10, ICOS, TIMMDC1, SMS, PFDN2, TDRD3, ATF6, ATF3, IARS1, BRINP2, SPINT3, TNIP2, GABRA2, CCDC141, CPT1B, OR4K17, METRNL, ADAMTS3, NUAK1, CFAP70, MCF2L, VPS41,
RGS9BP, LINC00578, PPP2R5A, STAM, DRC4, CCR9, PLB1, BCKDHB, LOC100506374, UBE2E2, DDX31, TFF2, KRT84, PUS10, MAN2A1, DCPH1, STS, NKAIN3, LMX1A, LMX1B, CYFIP2, RAPGEF5, BCL2L11, RAD54B, C12orf56,
JAKMIP1, DNM1P46, ADORA1, EHF, ABCG2, FNDC1, ZNF366, TAF3, LOC100505902, CAST, BANF2, AMACR, LCA5L, GIT2, CCDC83, UPP2, NWD2, STK35, STK4, CIITA, CLCC1, CCDC60, DYNC2I1, HGD, ADCK1,
RXFP1, FBXL7, SLC26A9, MEP1B, GABRB2, MIER2, AGA, MYO6, SLC11A2, JADE2, TBC1D14, SUPT3H, SYT2, SPATA18, CAB39, DMRT2, RBM20, MAOA, CYP27A1, TTC12, DNPEP, CNGB3, FCHO2, MBP, ARR3,
DDB2, SAP30BP, STXBP5L, CLIC5, NAP1L1, SP100, UBR1, MKKS, GALNT8, P3H2, TAF5L, PIEZO2, GRM8, NDUFB2, CARD19, RXRA, ZNF664-RFLNA, FAM169BP, DDX27, TTLL6, ERMARD, KCNMB3, AOX2P, CCDC149, GSTM1,
COLGALT2, ATXN7L1, MICAL2, RHOBTB1, CUL5, ENY2, PHLDB2, CP, TNFSF8, LOC642846, JRK, HIRA, OCA2, TMTC2, ZNF274, C8B, COL1A2, TWSG1, VPS53, IL13, IL15, CLEC4C, ATAD5, PLET1, CALCRL,
ZNFX1, CLEC7A, VTCN1, PDE5A, SLC34A2, PDE10A, DIDO1, SNHG28, TCF4, HIGD1C, CNTN2, NAA40, CORO2A, LGR4, CRH, GPD1L, ETNK1, TGFBR1, PLPP3, ADGB, PATJ, CCBE1, PPARG, RHOF, SERPINA12,
FGD3, SMOC2, FRAS1, PTPRB, VIRMA, IL31RA, OR51B5, C3, MGLL, TMPRSS5, CAPN6, RCAN1, MXRA7, ZNF836, ACTN4, RGS5, NCOA6, EPHA4, LINC00520, CTXN3, CPVL, DSC2, ZNF423, GUSBP11, HOXD3,
MIA2, NEK3, AXL, ARIH2, GRIK4, INPP5F, MIR137HG, XPOT, CD36, RBM33, ZNF804B, MIR4500HG, CEP126, ENTREP1, TBATA, WWC3, SINHCAF, SHB, DYNC2H1, BRCA2, ETNK2, TRPV6, TOMM70, GHRL, LNX1,
SMAP1, DNAJC5B, PDE6C, RYR1, DNM3, ZNF329, HNF4A, TBL1X, FYN, ITPRID1, NARS2, GCK, TAF8, GRM4, IGF2R, TMEM255B, MTARC1, MPHOSPH8, ACTR3B, FBN1, BLTP3B, MAML3, MAML1, RTL4, SORCS1,
POU2AF1, MEFV, HARS1, LINC01600, ULK4, SLC14A1, ZBTB35, STAB2, CPQ, UGT3A2, RORB, TMEM51, ITPK1, SMG6, LOC339975, LOC729305, C17orf75, KAT2B, CIRSR, OSBPL10, EPHB6, UGGT1, ASS1, PRKAA1, GNAO1,
ARHGEF10, REL, CACNA1F, AFAP1, MYBPC1, DACH2, SEMA6A, HPCAL1, SCGN, MAP3K7CL, ENPP6, LOC284294, USH1C, MBD2, TMCO4, B4GALT6, SEMA3E, SLC12A6, FURIN, ABHD11, CDC42BPA, TXNRD1, SYT14, PRDM6, ABCA9,
SMPX, NEURL1, CHST8, TRAPPC6A, LPAR1, SIPA1L2, CATSPERE, CHIC1, LRRC7, EPHA5, BSPH1, TEKT5, DOCK10, TAF7L, WDR43, ACO1, EPB41L4A, LINC00862, RORA, KIF26A, CELSR1, LARP1B, RP2, MYRIP, ENTPD3-AS1,
DGLUCY, SLC39A14, GLIS1, SPP2, OPRL1, SLC15A4, ZNF670-ZNF695, PRMT3, AKR1C3, SLC6A3, ZNF594, LTBP1, MFSD2A, NPNT, SCYL3, PCBP3, DHCR7, CRYBG1, ARMC9, IFNGR1, OPA3, ANKFY1, CASQ2, ERG, MAPT-AS1,
SNW1, SCFD1, FHL2, BRD3, CYP46A1, PWRN1, NPAS2, KCNH4, TJAP1, MSH4, ACAN, M6PR, GNB4, LOC339166, STAP1, RETREG1, DPYSL3, TBC1D4, ADAT1, SEC24D, TNS4, ALCAM, G2E3, KIF20B, FGFR2,
CYLD, BORCS5, KMT2E, ZNF100, NDST4, SLCO3A1, LRFN5, HABP2, NCSTN, LRBA, EIPR1, PTPRU, TRIM69, MYT1, FSAF1, IQUB, SLC38A7, DLGAP1, CHMP3, TMEM163, ZNF831, PSG5, SLC38A5, ZNF815P, GEM,
TNN, CMC2, GABRB3, NSUN6, NEK7, COL11A1, FGF13, TMPRSS15, TGM6, TRAF3IP2-AS1, IQCB1, INTS4, FNDC3B, IKZF3, NALF1, LGI1, MCOLN2, TDRD5, WDR59, TNFRSF8, PMFBP1, TTN, BLOC1S5-TXNDC5, DRC9, ZEB2,
DNMT3B, DDX19A, CLIP4, HSP90AB1, PIK3AP1, L2HGDH, GYG2, TSPAN5, PPP2R2B, LOC100506869, ITCH, NSD2, EPHA7, GRIN3A, C22orf42, SHOC2, GRK5, PREX1, PALM2AKAP2, KANK2, MAPK10, AK8, MAVS, LINC00330, TGM4,
TMEM87A, PPIP5K2, PPP5C, SIMC1, BMP6, TTC8, MGMT, UBE2U, CRY2, GPR26, LBR, SLC16A9, PAX9, DSG3, GLCE, DEUP1, CLEC19A, LAMC3, CARD14, PCOLCE2, ABCC3, PUDP, CCDC81, BRCC3, POLR2B,
FAAP24, TATDN3, CEP131, TTC7A, HTRA1, KIAA0040, FTCDNL1, COL14A1, LDLRAD3, SLC38A8, NLGN4X, GPR65, SCD5, TICRR, ALKBH1, LIMCH1, DIAPH3, PACC1, LINC02898, ABT1, GRK4, GAL3ST3, TMCC1, SMYD2, PTPN3,
PLEKHA8P1, ARL15, PDGFRB, IL1RAP, ABCA12, CYP7B1, RALA, MMP13, STK32B, LUZP2, LMBR1, PLXDC1, LNX2, SPMIP2, GDA, SETDB1, SYVN1, CFAP45, ITPR2, SH3BP5, XKR4, ARMC3, SHROOM2, ZCRB1, OPALIN,
FCRL3, NPFFR1, RHOT2, STK38L, RFX3, MT1A, NCAM1, C10orf90, GRIK1, NTNG1, TLN2, FGF5, RNF34, HMGN1, FGFR4, CEP290, TTC39B, LIPA, SNCA, UGT2A1, TAF15, RTTN, PLEKHA2, TBX10, KCNK17,
MYO18B, MED27, TNRC18, MYOM1, ZDHHC21, MARCHF11, NCALD, CLYBL, PNOC, MACF1, ASAP1, HPS1, WDPCP, ILDR1, SLC26A7, ISM1, DNER, ENPEP, IL12RB1, WDR7, MSRA, TBC1D31, CD48, NTN1, IGF2BP2,
PIAS4, HIVEP2, OPTC, MRPL48, TP53, CARD11, PTGFRN, OR2L13, GFRA2, SERINC5, BEND5, CREB3L3, RPH3A, SENP3, ZDHHC19, STK3, TMEM63C, SCOC, SH2D4A, FXYD1, LOC645513, EPAS1, RXRB, ZNF202, ADAMTS14,
TBCA, SLC4A1AP, SLC25A37, GAP43, LRRC2, LOC284661, NR2C2, KCNAB1, ANKRD27, LOC400682, ELAVL4, CPAMD8, HSP90AA1, LOC339622, FABP2, XPO7, FAM110B, NBN, DAAM2, UBE2J1, PRAMEF12, NCOA1, IL21R, GOLGA1, METTL22,
PPFIA2, IPO11, SAR1A, PEX7, FGD5, SYT17, RTF2, FAM217A, ABCC8, PFN3, ANP32CP, CERS6, VWDE, ADD1, LCT, CCRL2, ISG20, DHRS3, SIK3, CADM4, ZBP1, LOC643770, PAFAH1B2, ITGA8, ZNF714,
TIMP3, AHCYL2, PRICKLE2, MS4A4A, KRT35, CEMIP2, KRT2, RFC2, DPP8, MAL2, CFAP61, SH2D4B, GBE1, CCR5, DECR1, TDO2, FXYD3, NECTIN1, NEB, MYO19, TMEM201, TCP11, GRAMD2B, EPB41, CAPN2,
CFAP47, TLL1, BID, MUC4, ZNF697, CRBN, MAK, KRT33B, STK40, AKAP12, KALRN, CCDC180, SGSH, EPHX1, SIDT2, MMS22L, SMARCA2, MGC27382, KRTAP16-1, CDCP1, CNOT1, RABGAP1L, WDR1, MPHOSPH10, NPSR1,
PLCD3, DENND1B, CELF2, SCG3, XPNPEP1, DNAH12, ABCC13, MEGF9, PIGR, FARP2, EXOSC3, PARD6B, ST6GAL1, CST9, GALNTL6, WDR17, CFAP20DC, PQBP1, ADD3, YPEL1, F9, FHOD3, BAG1, APPBP2, TELO2,
TMPO, BMPR1B, ZNF695, ALG6, NFE2, ZNF180, GPHRB, IGDCC4, RNF181, MLX, HLTF, SCN7A, PRAG1, C4orf33, RHPN2, ALS2CL, P2RX4, CCR1, CDIN1, PRUNE1, NRG4, GRHL2, QSER1, BMP5, USP53

Link: http://jjwanglab.org/gwasdb/gwasdb2/gwasdb2/go_trait/DOID:18
